Organism: Homo sapiens
Source: Harmonizome dataset GO Biological Process Annotations 2025
Set type: biological process
Association: gene-biological process associations from curated gene annotations
Measurement: association by literature curation

Genes (8):
- C4BPA (complement component 4 binding protein alpha)
- C4BPB (complement component 4 binding protein beta)
- CD46 (CD46 molecule)
- CR1 (complement C3b/C4b receptor 1 (Knops blood group))
- CR1L (complement C3b/C4b receptor 1 like)
- CR2 (complement C3d receptor 2)
- SUSD4 (sushi domain containing 4)
- TREM2 (triggering receptor expressed on myeloid cells 2)

Gene set: regulation of complement activation, classical pathway
Any process that modulates the frequency, rate or extent of the classical pathway of complement activation. (Gene Ontology, GO_0030450)
Link: http://amigo.geneontology.org/amigo/term/GO:0030450
